# negative regulation of ribosome biogenesis (GO:0090071)

Organism: Rattus norvegicus
Source: miEAA, GO Annotations indirect mature

microRNAs (9):
rno-miR-26b-5p, rno-miR-216a-5p, rno-miR-132-3p, rno-miR-26a-5p, rno-miR-21-5p, rno-miR-21-3p, rno-miR-351-5p, rno-miR-212-3p, rno-miR-144-3p
